glycerol-3-phosphate-transporting ATPase complex
Escherichia coli K-12, Gene Ontology annotations

A protein complex which is capable of glycerol-3-phosphate-transporting ATPase activity.

Identifier: GO:1902517
Parent terms: is a ATP-binding cassette (ABC) transporter complex
Aspect: cellular component
Evidence codes: IPI physical interaction

Genes annotated directly (4):
- ugpA (sn-glycerol 3-phosphate ABC transporter membrane subunit UgpA): part of, IPI PMID:23013274
- ugpB (sn-glycerol 3-phosphate ABC transporter periplasmic binding protein): part of, IPI PMID:23013274
- ugpC (sn-glycerol 3-phosphate ABC transporter ATP binding subunit): part of, IPI PMID:23013274
- ugpE (sn-glycerol 3-phosphate ABC transporter membrane subunit UgpE): part of, IPI PMID:23013274
